GO term: transmission of nerve impulse
Species: Sus scrofa
Database: Gene Ontology annotations
Description: The neurological system process in which a signal is transmitted through the nervous system by a combination of action potential propagation and synaptic transmission.
Identifier: GO:0019226
Synonyms: conduction of nerve impulse; signal transmission along a neuron
Parent terms: is a nervous system process; part of cell communication
Child terms with annotated genes: neuronal action potential propagation (1); neuronal action potential (15)
Aspect: biological process
Evidence codes: IBA biological aspect of ancestor; IEA electronic annotation; ISS sequence or structural similarity

Genes annotated directly (4):
- RGS21 (regulator of G protein signaling 21): involved in, IEA
- SCN11A (sodium voltage-gated channel alpha subunit 11): involved in, IEA
- PENK (proenkephalin): involved in, IEA
- SOD1 (superoxide dismutase 1): involved in, ISS

Genes annotated directly: involved in, IBA (6):
- CACNG3 (calcium voltage-gated channel auxiliary subunit gamma 3)
- CACNG8 (calcium voltage-gated channel auxiliary subunit gamma 8)
- CACNG4 (calcium voltage-gated channel auxiliary subunit gamma 4)
- CACNG2 (calcium voltage-gated channel auxiliary subunit gamma 2)
- CACNG7 (calcium voltage-gated channel auxiliary subunit gamma 7)
- CACNG5 (calcium voltage-gated channel auxiliary subunit gamma 5)

Further genes annotated to more specific terms (15):
KCNMB4 ASIC5 KCNA1 CHRNA1 CNTNAP1 MTOR NPR2 KCNMB2 SCN2A SCN9A SCN3A KCNMB3 KCNMB1 KCND2 CACNA1I
